Gene set: MP:0009660 abnormal induced retinal neovascularization
Species: Mus musculus
Database: Enrichr library MGI Mammalian Phenotype 2017
Set type: genes associated with a phenotype

Genes (18):
- Optc (opticin)
- F3 (coagulation factor III, tissue factor)
- Bmper (BMP-binding endothelial regulator)
- Nrp1 (neuropilin 1)
- Mmp9 (matrix metallopeptidase 9)
- Adam9 (ADAM metallopeptidase domain 9)
- Cd82 (CD82 antigen)
- Angptl4 (angiopoietin-like 4)
- Mmp2 (matrix metallopeptidase 2)
- Mmp7 (matrix metallopeptidase 7)
- Dll4 (delta like canonical Notch ligand 4)
- Nos2 (nitric oxide synthase 2, inducible)
- Lif (leukemia inhibitory factor)
- Itgb3 (integrin beta 3)
- Adam15 (ADAM metallopeptidase domain 15)
- Nos3 (nitric oxide synthase 3, endothelial cell)
- Nrarp (Notch-regulated ankyrin repeat protein)
- Ptgs2 (prostaglandin-endoperoxide synthase 2)
